Organism: Saccharomyces cerevisiae S288C
Source: Saccharomyces Genome Database phenotype annotations

Genes whose perturbation gives this phenotype (7):
- NRG1 (transcriptional regulator NRG1): null, classical genetics PMID:20851956
- PIP2 (oleate-activated transcription factor PIP2): null, classical genetics PMID:20851956
- STB5 (Stb5p): null, classical genetics PMID:20851956
- SOD1 (superoxide dismutase SOD1): null, classical genetics PMID:20851956
- TPO1 (polyamine transporter TPO1): null, classical genetics PMID:20851956
- PDR1 (drug-responsive transcription factor PDR1): null, classical genetics PMID:20851956
- OAF1 (oleate-activated transcription factor OAF1): null, classical genetics PMID:20851956

Phenotype: resistance to chemicals: decreased (decanoic acid)
Parent terms: is a resistance to chemicals: decreased
